Set: synaptonemal complex assembly
Species: Homo sapiens
Database: Harmonizome dataset GO Biological Process Annotations 2025
Description: The cell cycle process in which the synaptonemal complex is formed. This is a structure that holds paired chromosomes together during prophase I of meiosis and that promotes genetic recombination. (Gene Ontology, GO_0007130)
Link: http://amigo.geneontology.org/amigo/term/GO:0007130
Set type: biological process
Association: gene-biological process associations from curated gene annotations
Measurement: association by literature curation

Genes (15):
- BAG6 (BAG cochaperone 6)
- C1orf146 (chromosome 1 open reading frame 146)
- HORMAD1 (HORMA domain containing 1)
- P3H4 (prolyl 3-hydroxylase family member 4 (inactive))
- SHOC1 (shortage in chiasmata 1)
- STAG3 (STAG3 cohesin complex component)
- SYCE1 (synaptonemal complex central element protein 1)
- SYCE2 (synaptonemal complex central element protein 2)
- SYCE3 (synaptonemal complex central element protein 3)
- SYCP1 (synaptonemal complex protein 1)
- SYCP2 (synaptonemal complex protein 2)
- TEX11 (testis expressed 11)
- TEX12 (testis expressed 12)
- TEX15 (testis expressed 15, meiosis and synapsis associated)
- TRIP13 (thyroid hormone receptor interactor 13)
